# anaphase-promoting complex

Organism: Homo sapiens
Source: Enrichr library Jensen COMPARTMENTS
Set type: proteins located in a subcellular compartment
Resource: http://compartments.jensenlab.org/

Genes (18):
ANAPC7, CDC16, ANAPC15, CUL7, CDC23, ANAPC16, UBE2C, CACUL1, CDC27, ANAPC10, CDC26, BUB1B, ANAPC13, ANAPC4, ANAPC11, ANAPC5, UBE2S, ANAPC1
